# thermotaxis

Organism: Dictyostelium discoideum
Source: Gene Ontology annotations
Aspect: biological process
Evidence codes: IMP mutant phenotype

The directed movement of a motile cell or organism in response to a temperature gradient. Movement may be towards either a higher or lower temperature.

Genes annotated directly (7):
- abpC (actin binding protein): acts upstream of or within, IMP PMID:9480045
- cpnA (copine A): acts upstream of or within, IMP PMID:21950343
- DDB_G0287823 (hypothetical protein): acts upstream of or within, IMP PMID:21396932
- gefE (Ras guanine nucleotide exchange factor): acts upstream of or within, IMP PMID:16086850
- gefL (Ras guanine nucleotide exchange factor): acts upstream of or within, IMP PMID:16086850
- midA (DUF185 family protein): acts upstream of or within, IMP PMID:20406883
- rasD (Ras GTPase): involved in, IMP PMID:10837033

Identifier: GO:0043052
Synonyms: taxis in response to temperature stimulus
Parent terms: is a response to temperature stimulus; is a taxis
